Organism: Homo sapiens
Source: GenCC gene-disease validity submissions

Genes (1):
- SARDH (sarcosine dehydrogenase): limited (autosomal recessive, ClinGen) PMID:3524616 PMID:22825317; limited (unknown, Labcorp Genetics (formerly Invitae)) PMID:22825317 PMID:27001897; supportive (autosomal recessive, Orphanet) PMID:22825317; moderate (autosomal recessive, PanelApp Australia) PMID:22825317 PMID:27604308

Disease: sarcosinemia
Identifier: MONDO:0010008
